Phenotype: interoceptive SEZ neuron
Species: Drosophila melanogaster
Database: FlyBase phenotype annotations (phenotypic class, or the anatomical structure affected)
Description: Neuron that predominantly arborizes in the subesophageal zone (SEZ) and is involved in the regulation of feeding behavior (Jourjine et al., 2016). It expresses the TRPV channel nanchung and detects decreases in osmolality (Jourjine et al., 2016). It expresses Ilp3 and has presynapses in the SEZ (Gonzalez Segarra et al., 2023). There are two of these per hemisphere (Jourjine et al., 2016).
Identifier: FBbt:00048518
Synonyms: interoceptive subesophageal zone neuron; ISN
Parent terms: is a adult neurosecretory neuron; is a adult peptidergic neuron; is a adult sensory neuron

Genes whose perturbation gives this phenotype (1):
- AkhR (Adipokinetic hormone receptor): AkhR<null> (nutrition conditional) PMID:27477513
